Disease: autosomal recessive congenital ichthyosis 11
Species: Xenopus laevis
Database: Alliance of Genome Resources disease annotations
Description: An autosomal recessive congenital ichthyosis characterized by ichthyosis, hypotrichosis, photophobia, corneal opacity, pingueculum, blepharitis, marked acanthosis, otrhohyperkeratosis and hyperkeratosis that has material basis in homozygous mutation in the ST14 gene on chromosome 11q24.
Identifier: DOID:0060720
Synonyms: ARCI11; ARIH; autosomal recessive ichthyosis with hypotrichosis; hypotrichosis-congenital ichthyosis syndrome; ichthyosis and follicular atrophoderma with hypotrichosis and hypohidrosis; ichthyosis, follicular atrophoderma, hypotrichosis, and hypohidrosis
Parent terms: is a autosomal recessive congenital ichthyosis; is a hypotrichosis
Evidence codes: IEA electronic annotation

Associated genes (2):
- st14.S (suppression of tumorigenicity 14 S homeolog): implicated via orthology, IEA based on ST14 (Hsa)
- st14.L (suppression of tumorigenicity 14 L homeolog): implicated via orthology, IEA based on ST14 (Hsa)
